microRNA set: amphisome membrane (GO:1904930)
Species: Homo sapiens
Database: miEAA, GO Annotations indirect mature

microRNAs (164):
hsa-miR-6779-5p, hsa-miR-3689c, hsa-miR-485-5p, hsa-miR-4421, hsa-miR-16-5p, hsa-miR-1292-3p, hsa-miR-2467-3p, hsa-miR-548ae-3p, hsa-miR-181c-5p, hsa-miR-4649-3p, hsa-miR-7152-5p, hsa-miR-339-5p, hsa-miR-3622b-3p, hsa-miR-500a-3p, hsa-miR-195-5p, hsa-miR-548s, hsa-miR-654-5p, hsa-miR-3678-3p, hsa-miR-665, hsa-miR-3190-5p, hsa-miR-548aq-3p, hsa-miR-6893-5p, hsa-miR-1-3p, hsa-miR-3065-3p, hsa-miR-6760-3p,
hsa-miR-4262, hsa-miR-7160-5p, hsa-miR-6740-3p, hsa-miR-3662, hsa-miR-6788-5p, hsa-miR-6499-3p, hsa-miR-181b-5p, hsa-miR-6500-3p, hsa-miR-1233-3p, hsa-miR-3926, hsa-miR-4478, hsa-miR-4684-5p, hsa-miR-4659a-3p, hsa-miR-34c-3p, hsa-miR-4728-5p, hsa-miR-6849-3p, hsa-miR-3912-5p, hsa-miR-7850-5p, hsa-miR-6732-3p, hsa-miR-15b-5p, hsa-miR-30c-1-3p, hsa-miR-541-3p, hsa-miR-3929, hsa-miR-615-3p, hsa-miR-3689b-3p,
hsa-miR-548ah-3p, hsa-miR-4433a-3p, hsa-miR-7162-3p, hsa-miR-181d-5p, hsa-miR-4452, hsa-miR-888-5p, hsa-miR-5699-3p, hsa-miR-6751-3p, hsa-miR-377-5p, hsa-miR-3182, hsa-miR-3646, hsa-miR-940, hsa-miR-6799-5p, hsa-miR-4768-3p, hsa-miR-6883-5p, hsa-miR-3622a-3p, hsa-let-7b-5p, hsa-miR-544b, hsa-miR-133b, hsa-miR-424-5p, hsa-miR-6895-3p, hsa-miR-3617-3p, hsa-miR-133a-3p, hsa-miR-3613-3p, hsa-miR-3689d,
hsa-miR-4698, hsa-miR-6513-5p, hsa-miR-30c-2-3p, hsa-miR-126-5p, hsa-miR-505-5p, hsa-miR-10b-5p, hsa-miR-4778-3p, hsa-miR-3913-5p, hsa-miR-6884-5p, hsa-miR-4795-3p, hsa-miR-7854-3p, hsa-miR-383-3p, hsa-miR-26b-5p, hsa-miR-7847-3p, hsa-miR-1247-3p, hsa-miR-6808-5p, hsa-miR-1323, hsa-miR-4659b-3p, hsa-miR-548o-3p, hsa-miR-6785-5p, hsa-miR-6838-5p, hsa-miR-16-1-3p, hsa-miR-5586-3p, hsa-miR-3606-5p, hsa-miR-181a-5p,
hsa-miR-6765-3p, hsa-miR-340-5p, hsa-miR-6086, hsa-miR-3689a-3p, hsa-miR-124-3p, hsa-miR-371b-5p, hsa-miR-6780a-5p, hsa-miR-497-5p, hsa-miR-373-5p, hsa-miR-1273h-5p, hsa-miR-34b-3p, hsa-miR-6134, hsa-miR-3924, hsa-miR-450a-1-3p, hsa-miR-4756-3p, hsa-miR-6516-5p, hsa-miR-432-5p, hsa-miR-7977, hsa-miR-141-5p, hsa-miR-149-3p, hsa-miR-6880-5p, hsa-miR-6502-3p, hsa-miR-555, hsa-miR-5582-3p, hsa-miR-6851-5p,
hsa-miR-183-3p, hsa-miR-1225-3p, hsa-miR-9-5p, hsa-miR-1827, hsa-miR-5587-5p, hsa-miR-493-5p, hsa-miR-593-3p, hsa-miR-8064, hsa-miR-129-5p, hsa-miR-125b-5p, hsa-miR-548x-3p, hsa-miR-548aj-3p, hsa-miR-1228-5p, hsa-miR-455-3p, hsa-miR-4722-5p, hsa-miR-10a-5p, hsa-miR-15a-5p, hsa-miR-4693-3p, hsa-miR-4468, hsa-miR-548am-3p, hsa-miR-484, hsa-miR-887-5p, hsa-miR-223-3p, hsa-miR-30b-3p, hsa-miR-616-5p,
hsa-miR-7106-5p, hsa-miR-500b-3p, hsa-miR-4697-3p, hsa-miR-4303, hsa-miR-31-3p, hsa-miR-548j-3p, hsa-miR-3614-5p, hsa-miR-1256, hsa-miR-6748-3p, hsa-miR-3122, hsa-miR-6818-3p, hsa-miR-186-5p, hsa-miR-591, hsa-miR-1199-5p
